Organism: Homo sapiens
Source: ChEA3 tissue library, upper GI
Content: genes co-expressed with the factor in samples of this tissue

Co-expressed genes (300):
MTND2P8, RP4-581O6.1, RP11-511H9.3, HACD1, MTCO3P12, RP5-890O15.3, AC010646.3, AC093106.4, RP1-199J3.5, RP11-302F12.1, AC093698.1, UBE2J2, CTD-2287O16.1, FAM197Y9, GFRAL, NUDT17, RAB38, SNX31, GNE, WNT11, RPL34P31, HIC1, ZNF831, RP11-529H20.3, MTATP8P2,
MUTYH, ANKLE1, CYP2B6, RP1-228H13.1, MTND6P22, ZNF728, DMBX1, SNURF, RAC2, BRMS1L, RCAN2, HOXB8, CBX1, HMG20B, MT-ATP8, CD300E, TAC4, CTC-454I21.3, CTC-425K20.1, TIPIN, FASTK, MTND5P10, MRPS31P4, AC009362.2, AC005480.1,
LRRCC1, THAP2, AGBL5, RASSF8, PRKACB, TRIML2, RP11-63K6.4, RP1-161C16.1, SLCO1A2, ITGAD, NACA4P, CTD-3141N22.1, TRIM71, RP11-692M12.5, RP11-304F15.5, AC092638.1, RP11-392O18.2, RP11-227H15.7, RP11-342F17.1, MAS1, WDR93, RPSAP44, RP11-178L8.4, ZNF101, RP5-1198O20.5,
EFCAB12, RP11-317B17.3, WDR41, RP11-574F21.3, EEF1GP7, NUP42, DDHD2, CERKL, AC079250.1, RP11-529A4.7, UBL5, DDX53, AMZ2P1, AC092641.2, EMILIN1, VASH2, FYTTD1, RP11-1094M14.1, ZNG1F, KIAA0825, CADM4, ATP6V0C, RP11-1099M24.7, MYPN, AC108463.2,
ZNF213, ZNF662, NMT2, TMEM219, SRRM4, BMS1P15, MRPL53P1, RPL12P38, RPL17P41, OCEL1, MIR1915HG, HAS2, PTPRN2, GFRA2, ARHGAP22, ZC3H12D, HSD17B1, DDIT3, LRRC37BP1, C6orf163, FOXD4L5, IFNL4P1, FAM166AP9, DNM1P49, KRTAP21-4P,
AC009892.5, RP11-536C10.19, RP11-72M10.2, VN1R79P, VLDLR, GRID2IP, OR4D8P, OR2G6, HSFY1P1, PRAMEF28P, FGF7P1, AC005176.2, ZNF483, PMCH, OR51S1, BBS10, RP11-616M22.9, RP11-331O9.2, OR1A1, RXFP3, HTR3B, TRBV24OR9-2, LITAF, RAC1P6, OR8B3,
RP11-432M8.3, RP11-118N24.2, METTL23, PACRG, PLAA, TNFRSF13B, RP11-72J9.1, CHRAC1, DTL, OR51A1P, FBXL15, LTBP4, OR2T2, RP11-210L7.1, APOOP2, RP11-408E5.6, RP11-65E10.1, RPL23AP68, CH17-60O17.6, GRAMD4P4, MTATP6P31, PTP4A1P5, REXO1L6P, RP5-937E21.1, GIMD1,
RP11-492M19.3, ZBTB17, OR1E1, OTX2P1, RP1-63P18.2, KLHDC1, LCE6A, OR6D1P, RPL12P5, LCE4A, ADGRL4, TIPRL, PPP1R10P1, CTB-60E11.12, ZNF233, RP11-183K14.1, RP11-679I18.4, MORC1, GIT2, RARRES2P9, MAP1LC3C, RP11-46D6.5, HIGD2A, CTD-2183H9.7, Z98941.1,
GMPSP1, RP11-48L13.1, FAM90A8, DNAAF11P1, AP000889.2, HIGD1AP2, IGHVIII-5-1, AC009969.1, AP000351.1, RP11-408E5.8, RP11-707M1.7, OR4A50P, RP11-710N8.3, SCML2, INIP, PRAMEF22, TP53TG3HP, IFNA22P, GABRA3, ST6GALNAC2P1, ZNF709, MTATP6P1, OR5BC1P, RP11-125O5.2, FECHP1,
RP1-223D17.1, RP5-891H21.1, KRTAP9-3, GOLGA2P9, OR7G1, RP11-489M13.3, RP11-472F21.1, SOCS2P2, COX6CP18, MTATP6P30, RP11-551L14.4, CTD-2245F17.3, AC005178.1, RP11-46I8.4, CCNG1P1, TRAPPC2, OR8U8, MRM3P2, OR5BP1P, RP11-323A7.1, POU2AF1, BPIFB3, C1QL1P1, BX072566.1, KCNK6,
RP11-564P9.1, AC011225.1, OR4C3, IZUMO1R, PRXL2C, GFRA4, AC114755.5, PPP1R26P5, SMIM12P1, RP11-266I3.9, SEC14L5, RP11-453N3.1, SMC4P1, RP13-324D24.1, KCNJ5, NPM1P24, LARP1BP2, RP11-1113L8.7, SEPHS1P7, MTND3P21, AARS1P1, OR7G15P, CTB-23I7.3, IGLVV-66, MTND3P7,
RP1-276J11.3, RP11-102D18.1, RP11-2P2.1, RP11-368E13.1, RP11-510M2.8, LYPLA2P3, RP11-341G2.3, STARP1, AC005741.2, AC010525.5, CH507-254M2.6, LL22NC03-23C6.12, LLNLF-191E4.2, MTCO1P35, OR51A2, OR8K4P, RP1-138A5.2, RP11-591L14.2, RPL31P13, CRIPTOP2, USP9YP11, UBE2E2, BRK1P2, IL6RP1, LCE1D

Transcription factor: PKNOX2 (PBX/knotted 1 homeobox 2)
